# Recurrent Childhood Glioblastoma

Organism: Homo sapiens
Source: DisGeNET, all sources
Class: Neoplastic Process

Score 0.1 to 0.3 (1):
EGFR

Score below 0.1, mostly text-mined (50):
- MGMT (O-6-methylguanine-DNA methyltransferase)
- VEGFA (vascular endothelial growth factor A)
- CD274 (CD274 molecule)
- MSH6 (mutS homolog 6)
- PTEN (phosphatase and tensin homolog)
- IDH1 (isocitrate dehydrogenase (NADP(+)) 1)
- IL2 (interleukin 2)
- IL4 (interleukin 4)
- KDR (kinase insert domain receptor)
- MET (MET proto-oncogene, receptor tyrosine kinase)
- MSH2 (mutS homolog 2)
- PIK3CA (phosphatidylinositol-4,5-bisphosphate 3-kinase catalytic subunit alpha)
- PIK3CB (phosphatidylinositol-4,5-bisphosphate 3-kinase catalytic subunit beta)
- PIK3CD (phosphatidylinositol-4,5-bisphosphate 3-kinase catalytic subunit delta)
- PIK3CG (phosphatidylinositol-4,5-bisphosphate 3-kinase catalytic subunit gamma)
- CCNO (cyclin O)
- AKT1 (AKT serine/threonine kinase 1)
- ANGPT2 (angiopoietin 2)
- AXL (AXL receptor tyrosine kinase)
- CDK4 (cyclin dependent kinase 4)
- CEACAM5 (CEA cell adhesion molecule 5)
- DSC3 (desmocollin 3)
- ERBB2 (erb-b2 receptor tyrosine kinase 2)
- FLT3 (fms related receptor tyrosine kinase 3)
- FOLH1 (folate hydrolase 1)
- MTOR (mechanistic target of rapamycin kinase)
- HGF (hepatocyte growth factor)
- HMGA1 (high mobility group AT-hook 1)
- IL6 (interleukin 6)
- IL13 (interleukin 13)
- MDM2 (MDM2 proto-oncogene)
- MKI67 (marker of proliferation Ki-67)
- MLH1 (mutL homolog 1)
- MMP2 (matrix metallopeptidase 2)
- MRC1 (mannose receptor C-type 1)
- PDCD1 (programmed cell death 1)
- SPOCK1 (SPARC (osteonectin), cwcv and kazal like domains proteoglycan 1)
- TNFRSF1A (TNF receptor superfamily member 1A)
- WT1 (WT1 transcription factor)
- TFG (trafficking from ER to golgi regulator)
- MORF4 (mortality factor 4 (pseudogene))
- SCARA3 (scavenger receptor class A member 3)
- NDRG2 (NDRG family member 2)
- MIB1 (MIB E3 ubiquitin protein ligase 1)
- NDRG4 (NDRG family member 4)
- DYNC2H1 (dynein cytoplasmic 2 heavy chain 1)
- TCHP (trichoplein keratin filament binding)
- AZIN2 (antizyme inhibitor 2)
- GADL1 (GAD like acidic amino acid decarboxylase 1)
- MIR222 (microRNA 222)

UMLS: C3897752
